# manganese ion transmembrane transport

Organism: Xenopus tropicalis
Source: Gene Ontology annotations
Aspect: biological process
Evidence codes: IBA biological aspect of ancestor; ISS sequence or structural similarity

A process in which a manganese ion is transported from one side of a membrane to the other by means of some agent such as a transporter or pore.

Genes annotated directly (2):
- slc39a14 (solute carrier family 39 (zinc transporter), member 14): acts upstream of or within, ISS
- tmem165 (transmembrane protein 165): involved in, IBA

Identifier: GO:0071421
Synonyms: manganese ion membrane transport; transmembrane manganese transport
Parent terms: is a manganese ion transport; is a monoatomic cation transmembrane transport
